DisGeNET
Organism: Homo sapiens
Source: Enrichr
Each entry lists genes associated with a disease.

RET, TMPRSS6, AP1S1, FGF20, GREB1L, ITGA8, SLC30A2, CD55 (Abnormality of the intestine)
KIF1A, SCN9A, WNK1, ARL6IP1, HPGD, COL9A1, RETREG1, CCN6 (Abnormality of the knee)
RAI1, PORCN, SERPING1, PLG, DHCR7, WNT3, MKS1 (Abnormality of the larynx)
GFI1B, POR, CDH23, CYP11B1, HSD3B2, NBEAL2, ATP7B (Abnormality of the menstrual cycle)
TYMP, KCNJ10, SLC25A3, PEX5, RRM2B, GNE, POLG (Abnormality of the mitochondrion)
OCA2, ASXL1, MC1R, GGCX, SLC45A2, FANCB, GATA2, TYR (Abnormality of the optic nerve)
SKIC3, ASXL1, KLHL7, NPHP3, RMRP, FGFR2 (Abnormality of the pancreas)
ZFP57, HYMAI, KCNJ11, ABCC8, PLAGL1, MEN1 (Abnormality of the pancreatic islet cells)
KLLN, SEC23B, PIK3CA, AKT1, PTEN, SDHD, SDHB, SDHC (Abnormality of the penis)
RET, KIF22, FGF20, GREB1L, ITGA8, RUNX2 (Abnormality of the sacrum)
GRIP1, TBX1, FRAS1, NSMCE3, EPG5, ADRB2, FREM2 (Abnormality of the thymus)
STK11, SPECC1L, IGF2, KRAS, UMPS, H19, MKS1 (Abnormality of the ureter)
NT5E, ANKH, NF2, LRP5, ARSL, RMRP (Abnormality of the vertebral column)
COL2A1, DYM, FN1, ATP7A, LMBR1, TBX3 (Abnormality of the wrist)
ZNHIT3, YWHAE, KIF1A, PAFAH1B1, HIC1 (Abnormality of upper lip)
SYCP3, MTHFR, F2, HLA-G, F5, VEGFA (Abortion, Habitual)
BHMT, NOS3, MTHFD1, MTHFR, MT3, AGT, SLC19A1, F5 (Abruptio Placentae)
DCLRE1C, ADA, NFKB2, RAG1, RAG2 (Absence of B cells)
GJA1, CDH3, FLNA, LTBP3, ATR, TP63 (Absence of a tooth)
ZFHX2, NTRK1, SCN11A, SCN9A, MPV17, NGF (Absence of pain sensation)
ECM1, COL3A1, COL7A1, KRT14, MFN2, SLC39A4, TP63 (Absence of scalp hair)
AR, GJB6, APOE, SNRPE, ZBTB20, TBX3 (Absent axillary hair)
ORC6, VAC14, ORC1, SOX9, FIG4 (Absent bone maturation in sternum)
ORC6, CDC45, CDT1, GMNN, CHUK, ORC1, ORC4, CDC6 (Absent ear)
NOTCH2, ATRX, CTSK, FLNA, COL11A1, TRIM37, DNAI1, RUNX2 (Absent frontal sinuses)
DYNC2H1, SLC26A2, DYNC2I1, BMPER, LBR, IFT80, WDR35, DYNC2I2 (Absent or minimally ossified vertebral bodies)
DOK7, MYOD1, PIEZO2, RAPSN, MUSK, SLC39A13 (Absent palmar crease)
MYH3, NOG, TNNT3, TPM2, TNNI2, PIEZO2 (Absent phalangeal crease)
ORC6, VAC14, ORC1, SOX9, FIG4 (Absent sternal ossification)
DOCK6, NOTCH1, ARHGAP31, EOGT, GDF5, LMBR1, DLL4, RBPJ (Absent toe)
FUCA1, PRKAR1A, PDE4D, FLNA, MAP3K7 (Absent/hypoplastic paranasal sinuses)
ARSA, DEFB103B, DEFB103A, CXCL2, TLR4 (Acanthamoeba Keratitis)
CANT1, SLC35D1, XYLT1, PTH1R, B3GALT6, SETD2 (Accelerated wrist bone maturation)
DVL1, ITGB4, WNT5A, ROR2, ITGA6 (Accessory kidney)
ASXL1, CD96, CPLANE1, KLHL7, TCTN3, OFD1, EFTUD2, GLI3 (Accessory oral frenulum)
SLC26A3, SLC26A2, SLC26A5, SLC26A4, DCN (Achondrogenesis, type IB (disorder))
STK11, APC, BRCA1, BRCA2, TP53 (Acinar cell carcinoma of pancreas)
GAN, SEMA6A, PLOD1, COL5A1, STAC3 (Acquired Kyphoscoliosis)
F7, COX8A, F8, SLC3A2, CTLA4, HLA-DRB1 (Acquired haemophilia)
BRD2, IYD, SLCO1C1, FSHR, IFNG, NKX2-1, PSMB9, TSHR (Acquired hypothyroidism)
